# serine O-acyltransferase activity

Organism: Xenopus tropicalis
Source: Gene Ontology annotations
Aspect: molecular function
Evidence codes: IBA biological aspect of ancestor

Catalysis of the reaction: a fatty acyl-CoA + L-seryl-[protein] = CoA + O-fatty acyl-L-seryl-[protein].

Genes annotated directly (1):
- mboat4 (membrane bound O-acyltransferase domain containing 4): enables, IBA

Identifier: GO:0016412
Parent terms: is a acyltransferase activity, transferring groups other than amino-acyl groups
